establishment of protein localization to peroxisome
Rattus norvegicus, Gene Ontology annotations

The directed movement of a protein to a specific location in a peroxisome.

Identifier: GO:0072663
Synonyms: establishment of protein localisation to peroxisome
Parent terms: is a establishment of protein localization to organelle
Child terms with annotated genes: protein targeting to peroxisome (9); protein import into peroxisome matrix (16); protein import into peroxisome membrane (6)
Aspect: biological process
Evidence codes: ISO sequence orthology

Genes annotated directly (1):
- Pex19 (peroxisomal biogenesis factor 19): involved in, ISO

Further genes annotated to more specific terms (20):
- Hacl1 (2-hydroxyacyl-CoA lyase 1)
- Lonp2 (lon peptidase 2, peroxisomal)
- Pex1 (peroxisomal biogenesis factor 1)
- Pex10 (peroxisomal biogenesis factor 10)
- Pex12 (peroxisomal biogenesis factor 12)
- Pex13 (peroxisomal biogenesis factor 13)
- Pex14 (peroxisomal biogenesis factor 14)
- Pex16 (peroxisomal biogenesis factor 16)
- Pex2 (peroxisomal biogenesis factor 2)
- Pex26 (peroxisomal biogenesis factor 26)
- Pex3 (peroxisomal biogenesis factor 3)
- Pex39 (peroxisomal biogenesis factor 39)
- Pex5 (peroxisomal biogenesis factor 5)
- Pex5l (peroxisomal biogenesis factor 5-like)
- Pex6 (peroxisomal biogenesis factor 6)
- Pex7 (peroxisomal biogenesis factor 7)
- Rab8b (RAB8B, member RAS oncogene family)
- Trim37 (tripartite motif-containing 37)
- Usp9x (ubiquitin specific peptidase 9, X-linked)
- Zfand6 (zinc finger AN1-type containing 6)
